Kinase: ALPK1 (alpha kinase 1)
Species: Homo sapiens
Database: KEA3, BioGRID 2021 library
Content: binding partners from BioGRID

Interacting proteins (5):
MYC, HSP90AA1, SCGB1D2, XPO1, ALOXE3
